Organism: Homo sapiens
Source: ChEA3 tissue library, prostate
Content: genes co-expressed with the factor in samples of this tissue

Co-expressed genes (300):
ZNF823, ZSCAN16, UBTD2, ACTR8, OLA1, ZNF41, ZNF286A, MFAP1, POLR3B, ZNF658, CPSF3, WDR36, ABHD5, INTS2, RARS1, PSMD1, RANBP6, POLR2B, ATPSCKMT, POC5, RINT1, UTP3, UTP15, ALAS1, OSBPL11,
BBS7, FAF2, ZNF92, MOCS2, CASP3, NIFK, KLHL11, RIOK2, ZBTB33, TRMT10C, TRMT5, ZNF35, CDYL, MTIF2, ZBED8L, TBC1D23, DNAJA1, ZBTB6, MIER3, PSMC1, NOAZFP, CLINT1, ASF1A, RAB10, KDM1B,
USP38, XRN2, SLC9A6, ZFR, NKRF, PAK2, NOL10, PDCD10, UBE4A, ZNF749, C5orf22, TTC1, WDR75, GTF2E1, DCUN1D1, LTV1, FBXW11, THAP1, GRPEL2, SIRAL1, NUP153, ZUP1, ZNF281, NOL7, ZFP1,
NFYA, SRPK1, PSMC2, ZNF280C, GFM2, ZNF304, ZW10, NSF, GBE1, POLR3F, ZNF398, MRPL35, SRP54, WDCP, UBA3, INTS7, WDR53, SPAST, SOCS4, NCBP2, TOMM70, REST, MTNAP1, ZNF845, WDR43,
DDX1, CCNT1, PDCL, MRPS30, AGGF1, ZKSCAN4, SLC30A6, PET117, RPAP3, OSGIN2, HTATSF1, CSTF3, GTF3C3, EIF2S1, MFAP3, FBXO45, YES1, XRCC5, CLP1, FIG4, COQ2, AQR, PGM2, ETAA1, SELENOT,
PPA1, TSG101, PRRG1, GDI2, MRFAP1L1, SMARCAD1, INTS13, AFG2B, ZNF879, COPS4, CISD1, CRNKL1, C18ORF21, TIGD2, ECD, ANKIB1, KIFBP, TBP, DUSP12, STARD7, FAM220A, RMP64, WDR44, PPID, LSM3,
MED7, RCOR1, GSK3B, DHX29, OPA1, MED21, ABHD17B, MKRN2, CDC23, CBX1, CAPRIN1, SENP1, AP3M1, C5orf15, NEK4, CSNK1G3, RP2, CCDC126, NOL11, PALB2, AL109923.1, FYTTD1, EFL1, FXR1, DDX50,
JADE3, NUP54, GTF2E2, BMS1, RAD18, TRIM23, GTF2H2C_2, CNOT1, THAP9, ZBTB14, LSM12P1, ANKMY2, COPB1, TBK1, YIPF5, ADNP2, ATG4A, ZNF468, RPL26L1, ZNF134, CSNK2A1, ACTL6A, NUDCD1, DCUN1D4, PRMT9,
C21orf91, DBR1, AK6, BBS10, ZNF28, COPB2, TYW1, KIF2A, RBM12, PELO, HNRNPH2, ZNF12, NXT2, SRFBP1, BTBD10, VAMP7, EXOC8, GNPDA2, SEC24B, PLAA, DYNC1LI1, RIMOC1, TSLIG3A, ILF2, TIMMDC1,
G3BP1, MRPL39, AP1AR, INTS8, MED1, TIPRL, TFG, ZNF256, BRIX1, TGS1, DIMT1, FANCM, FAM114A2, SELENOI, PNPLA8, FASTKD5, PPAT, ARPP19, TTC27, GPAM, MAK16, LARS1, ASB7, MTFR1, GAR1,
YWHAZ, LNP1, SET, NBN, RIOX2, WDR5B, CDC27, CCT5, ANAPC1, CUL1, CAAP1, THUMPD3, DHX9, TMEM126B, LYSMD3, ZNF354A, CHMP2B, PRKCI, PRRC1, PSMD10, PSMD12, PRKAA1, GEMIN5, C1GALT1C1, NANP,
EIF4E2, HSF2, DCPH1, RP11-111K18.1, MTERF3, ELP3, PRELID3B, MACIR, GOLGA7, PSMD6, VPS37A, DHX40, FBXO30, ISOC1, RBM27, EPRS1, CARMIL1, HCCS, UTP20, LMBRD2, TMEM126A, VDAC2, ZNF391, TARS1, TAF2

Transcription factor: ZNF184 (zinc finger protein 184)
